# ALG1-CDG ORPHA:79327

Organism: Homo sapiens
Source: Enrichr library Orphanet Augmented 2021
Set type: genes associated with a disease
Resource: http://www.orphadata.org/

Genes (101):
- WDR4 (WDR4 tRNA N7-guanosine methyltransferase non-catalytic subunit)
- ATG101 (autophagy related 101)
- MCAT (malonyl-CoA-acyl carrier protein transacylase)
- BYSL (bystin like)
- RRP9 (ribosomal RNA processing 9, U3 small nucleolar RNA binding protein)
- SCAMP3 (secretory carrier membrane protein 3)
- YARS2 (tyrosyl-tRNA synthetase 2)
- DDX56 (DEAD-box helicase 56)
- MRPL14 (mitochondrial ribosomal protein L14)
- PMPCA (peptidase, mitochondrial processing subunit alpha)
- FASTKD4 (FASTK mitochondrial RNA regulator 4)
- RPP40 (ribonuclease P/MRP subunit p40)
- HGH1 (HGH1 cochaperone)
- METTL1 (methyltransferase 1, tRNA methylguanosine)
- DOLPP1 (dolichyldiphosphatase 1)
- TMEM147 (transmembrane protein 147)
- SLC35A2 (solute carrier family 35 member A2)
- FAM86C1P (family with sequence similarity 86 member C1, pseudogene)
- ARMC6 (armadillo repeat containing 6)
- METTL13 (methyltransferase 13, eEF1A N-terminus and K55)
- ELP6 (elongator acetyltransferase complex subunit 6)
- TUFM (Tu translation elongation factor, mitochondrial)
- ALG3 (ALG3 alpha-1,3- mannosyltransferase)
- RFT1 (RFT1 glycolipid translocator homolog)
- EIF6 (eukaryotic translation initiation factor 6)
- GRWD1 (glutamate rich WD repeat containing 1)
- GMPPA (GDP-mannose pyrophosphorylase A)
- APRT (adenine phosphoribosyltransferase)
- STT3A (STT3 oligosaccharyltransferase complex catalytic subunit A)
- TMEM208 (transmembrane protein 208)
- HSD17B10 (hydroxysteroid 17-beta dehydrogenase 10)
- TMED9 (transmembrane p24 trafficking protein 9)
- ALG5 (ALG5 dolichyl-phosphate beta-glucosyltransferase)
- TACO1 (translational activator of cytochrome c oxidase I)
- PHB1 (prohibitin 1)
- EEF2KMT (eukaryotic elongation factor 2 lysine methyltransferase)
- JMJD4 (jumonji domain containing 4)
- TMEM177 (transmembrane protein 177)
- CHID1 (chitinase domain containing 1)
- DPP3 (dipeptidyl peptidase 3)
- FIBP (FGF1 intracellular binding protein)
- WDR77 (WD repeat domain 77)
- MRM1 (mitochondrial rRNA methyltransferase 1)
- JAGN1 (jagunal vesicle mediated transporter 1)
- HM13 (histocompatibility minor 13)
- DTYMK (deoxythymidylate kinase)
- NR2C2AP (nuclear receptor 2C2 associated protein)
- RPN2 (ribophorin II)
- MPV17L2 (MPV17 mitochondrial inner membrane protein like 2)
- TBL2 (transducin beta like 2)
- TCTN3 (tectonic family member 3)
- PES1 (pescadillo ribosomal biogenesis factor 1)
- NSDHL (NAD(P) dependent 3-beta-hydroxysteroid dehydrogenase NSDHL)
- NHP2 (NHP2 ribonucleoprotein)
- IFRD2 (interferon related developmental regulator 2)
- AIMP2 (aminoacyl tRNA synthetase complex interacting multifunctional protein 2)
- DPH2 (diphthamide biosynthesis 2)
- IMP4 (IMP U3 small nucleolar ribonucleoprotein 4)
- SAC3D1 (SAC3 domain containing 1)
- CCDC86 (coiled-coil domain containing 86)
- MRPL11 (mitochondrial ribosomal protein L11)
- VPS25 (vacuolar protein sorting 25 homolog)
- SRPRB (SRP receptor subunit beta)
- C19orf48P (chromosome 19 open reading frame 48, pseudogene)
- TARBP2 (TARBP2 subunit of RISC loading complex)
- PRDX4 (peroxiredoxin 4)
- TMEM223 (transmembrane protein 223)
- YIF1A (Yip1 interacting factor homolog A, membrane trafficking protein)
- SLC35B2 (solute carrier family 35 member B2)
- PDIA6 (protein disulfide isomerase family A member 6)
- SEC61A1 (SEC61 translocon subunit alpha 1)
- DPAGT1 (dolichyl-phosphate N-acetylglucosaminephosphotransferase 1)
- ALG8 (ALG8 alpha-1,3-glucosyltransferase)
- MPDU1 (mannose-P-dolichol utilization defect 1)
- DCTPP1 (dCTP pyrophosphatase 1)
- LMAN2 (lectin, mannose binding 2)
- MTFP1 (mitochondrial fission process 1)
- ALG1 (ALG1 chitobiosyldiphosphodolichol beta-mannosyltransferase)
- DDX28 (DEAD-box helicase 28)
- TMEM161A (transmembrane protein 161A)
- POC1A (POC1 centriolar protein A)
- WDR46 (WD repeat domain 46)
- SHMT2 (serine hydroxymethyltransferase 2)
- SLC52A2 (solute carrier family 52 member 2)
- DDOST (dolichyl-diphosphooligosaccharide--protein glycosyltransferase non-catalytic subunit)
- STOML2 (stomatin like 2)
- ITPA (inosine triphosphatase)
- PYCR3 (pyrroline-5-carboxylate reductase 3)
- SURF4 (surfeit 4)
- APEH (acylaminoacyl-peptide hydrolase)
- MYDGF (myeloid derived growth factor)
- CCDC51 (coiled-coil domain containing 51)
- RPN1 (ribophorin I)
- NPM3 (nucleophosmin/nucleoplasmin 3)
- NAXE (NAD(P)HX epimerase)
- DOLK (dolichol kinase)
- GSS (glutathione synthetase)
- MRTO4 (MRT4 homolog, ribosome maturation factor)
- ORMDL2 (ORMDL sphingolipid biosynthesis regulator 2)
- RPUSD2 (RNA pseudouridine synthase domain containing 2)
- MRPS12 (mitochondrial ribosomal protein S12)
